Organism: Homo sapiens
Source: Enrichr library ARCHS4 TFs Coexp
Set type: genes whose expression correlates most with the named gene across public RNA-seq samples
Resource: http://amp.pharm.mssm.edu/archs4

Genes (299):
AC006355.3, AC007000.10, AC008746.5, AC069213.4, ACAT2, ACTG1P22, ADCY10P1, ALG8, AMD1P3, ANKRD10, ANKRD36, ANKRD45, AP5M1, ARL6IP1, BAG4, BCAS2, BLM, BNIP3P17, BNIP3P25, BNIP3P5, BRCC3P1, BTF3L4, BZW1, C3orf49, C6orf62,
CACUL1, CALM2, CBX5, CCND2, CD200, CDC123, CDC42BPA, CDKAL1, CELF5, CENPE, CEP162, CHD7, CHD9, CKAP5, CNOT7, COL11A1, COPB1, COPS4, CPSF3, CSNK1A1, CSNK2A1, CTC-359D24.3, CTC-471J1.10, CTD-2331H12.5, CTD-3105H18.16,
CTD-3105H18.18, CXADR, CXXC4, DAAM1, DBI, DCHS2, DCLRE1C, DCP2, DEPDC1B, DHX9P1, DNAH14, DNAJA2, DNAJC24, DNTTIP2, DPYSL2, DYNAP, DZIP3, EFHB, EIF4A2P2, EIF4E, ELOVL6, ERLEC1P1, ERO1B, ESCO2, ETNK1,
EXOC5, FAM111B, FAM117B, FAM13C, FASTKD1, FBXO16, FDFT1, FIGNL1, FOXP2, FRMD7, FRYL, G2E3, GDAP2, GEN1, GET1, GNAI3, GOLT1B, GPR63, GSPT2, H2AZ1, HACD3, HACL1, HAT1, HDAC2, HDX,
HEATR6, HMGCS1, HYLS1, IDH1, IFT88, ILF2, IQCB1, ISL1, JAKMIP2, KIF15, KIF21A, KNTC1, LCLAT1, LCTL, LDHAL6CP, LDHB, LRRC40, LRRC73, MAP1B, MAP2, MAPK1IP1L, MARCKS, MELK, METTL4, MMS22L,
MORF4L1, MORF4L2, MRPL42, MSH2, MSMO1, MTMR2, MTND4P25, MTPAP, NAE1, NASP, NDUFA5P11, NEK1, NFIA, NIF3L1, NKD2, NOP56P2, NOX4, NPIPB15, NUP43, ODR4, OTUD3, PARP2, PCDHGB9P, PDS5B, PGM3,
PIGFP2, PIGU, PLRG1, POLR3F, PPP1R12A, PRDX3, PRIM1, PSMB5, PTPRG, PTPRZ1, PTS, R3HCC1L, RAE1, RANBP17, RARS2, RB1CC1, RBBP4, RCC2P6, RIMKLBP1, RMI1, RNF138P1, RNF217, RP11-1070B7.3, RP11-123J14.1, RP11-187C18.3,
RP11-18B3.2, RP11-203I2.2, RP11-288K12.1, RP11-290L7.5, RP11-367O10.1, RP11-392O18.2, RP11-556O9.3, RP11-5A11.2, RP11-618P13.1, RP11-673D15.9, RP11-798G7.4, RP11-809N15.3, RP11-995C19.2, RP4-800M22.4, RPE, RPGRIP1L, RPL17P40, RPL7AP6, RPS26P21, RRM1, RRP15, SALL3, SBNO1, SC5D, SCOC,
SDCBP, SEC22A, SENP1, SEPTIN7, SGCB, SGPL1, SIKE1, SKA2, SKP1, SLC25A12, SLC35A1, SLC35F1, SLX4IP, SMU1, SNRPGP10, SNTG1, SNX27, SORBS2, SPICE1, SPMIP2, SRGAP2B, SRGAP2C, SRP14, SRP9, SRR,
SRSF3, SRSF6, SSR1, ST18, STMN1, STOX1, SUMO1, SUPT16H, SUV39H2, SYN3, TAS2R10, TBL1XR1, TCEANC, TCF12, TEX10, TGDS, TGFBR1, TIA1, TLK1, TMEM170A, TMEM209, TMEM236, TP53BP1, TRIM59, TSC1,
TSN, TSPAN6, TSPYL1, TTK, TXNL1, UBE2E3, UBE2V2, UBE4A, UFSP2, ULBP1, USPL1, VBP1, VDAC3, WDR73, WFDC8, WNK3, YWHAZ, ZNF10, ZNF138, ZNF141, ZNF180, ZNF195, ZNF214, ZNF268, ZNF28,
ZNF280B, ZNF284, ZNF285, ZNF286A, ZNF425, ZNF436, ZNF486, ZNF518A, ZNF573, ZNF611, ZNF644, ZNF649, ZNF660, ZNF669, ZNF681, ZNF684, ZNF714, ZNF721, ZNF737, ZNF826P, ZNF84, ZNF849P, ZNF891, ZNF91

Set: ZNF443 human tf ARCHS4 coexpression
